Phenotype: abnormal axis elongation
Species: Xenopus laevis
Database: Xenbase phenotype annotations
Description: Abnormal axis elongation.
Identifier: XPO:0131745

Genes whose perturbation gives this phenotype (5):
- cdh3.L (cadherin 3 L homeolog): morpholino injection PMID:22328523
- cdh3.S (cadherin 3 S homeolog): morpholino injection PMID:22328523
- clk1.L (CDC like kinase 1 L homeolog): morpholino injection PMID:33230114
- foxi1.L (forkhead box I1 L homeolog): morpholino injection PMID:17229765
- foxi1.S (forkhead box I1 S homeolog): morpholino injection PMID:17229765
